Organism: Homo sapiens
Source: Orphanet rare diseases and associated genes

Associated genes (1):
- HARS1 (histidyl-tRNA synthetase 1): disease-causing germline mutation(s) (loss of function), PMID:26072516

Disease: Autosomal dominant Charcot-Marie-Tooth disease type 2W
A rare predominantly axonal hereditary motor and sensory neuropathy characterized by a broad phenotypic spectrum of slowly progressive signs and symptoms mainly affecting the lower limbs. Most patients present with gait difficulties and distal sensory impairment, while some may lack sensory symptoms altogether. Pes cavus is frequently reported. Age of onset is also highly variable, ranging from childhood to late adulthood.
Identifier: ORPHA:488333
Parent terms: is a Autosomal dominant Charcot-Marie-Tooth disease type 2
